positive regulation of neural precursor cell proliferation
Macaca mulatta, Gene Ontology annotations

Any process that activates or increases the frequency, rate or extent of neural precursor cell proliferation.

Identifier: GO:2000179
Parent terms: is a positive regulation of cell population proliferation; is a regulation of neural precursor cell proliferation
Regulates: positively regulates neural precursor cell proliferation
Child terms with annotated genes: positive regulation of neuroblast proliferation (7); positive regulation of oligodendrocyte progenitor proliferation (1)
Aspect: biological process
Evidence codes: IEA electronic annotation

Genes annotated directly: involved in, IEA (12):
INSM1, RASSF10, TOX, DLL4, NR2E1, PROX1, KDM1A, DISP3, MDK, LHX2, CTNNB1, FZD9

Further genes annotated to more specific terms (6):
LRP2, FZD3, SMARCD3, DISC1, ZNF335, DCT
